Gene list: heart jogging (GO:0003146)
Species: Danio rerio
Database: FishEnrichr library GO Biological Process 2018
Set type: genes annotated to a Gene Ontology biological process

Genes (35):
acvr1l adap2 apc bmp4 bmp7a bmpr2a bmpr2b camk2a camk2g1 ccdc40 cobl dand5 dnaaf1 dnaaf11 dnaaf19 dub fn1a foxj1a foxj1b furina fzd2 gsk3ba has2 nipbla nipblb
nkd1 nphp3 ntn1a pkd2 ptpn11a spaw tbx5a tbx5b vdra vdrb
